Organism: Danio rerio
Source: Gene Ontology annotations
Aspect: biological process
Evidence codes: IMP mutant phenotype

Genes annotated directly (2):
- tbx1 (T-box transcription factor 1): acts upstream of or within, IMP PMID:9007244
- veph1 (ventricular zone expressed PH domain-containing 1): acts upstream of or within, IMP PMID:15388229

Further genes annotated to more specific terms (73):
- pax8 (paired box 8)
- cul4a (cullin 4A)
- drc4 (dynein regulatory complex subunit 4)
- tmc2b (transmembrane channel-like 2b)
- hnf1ba (HNF1 homeobox Ba)
- msx1b (muscle segment homeobox 1b)
- foxj1b (forkhead box J1b)
- stm (starmaker)
- jag1b (jagged canonical Notch ligand 1b)
- psmc3 (proteasome 26S subunit, ATPase 3)
- lmx1bb (LIM homeobox transcription factor 1, beta b)
- sox9a (SRY-box transcription factor 9a)
- irx1a (iroquois homeobox 1a)
- gata3 (GATA binding protein 3)
- esrrgb (estrogen related receptor gamma b)
- msx2b (muscle segment homeobox 2b)
- slc26a2 (solute carrier family 26 member 2)
- dlx3b (distal-less homeobox 3b)
- cdh2 (cadherin 2, type 1, N-cadherin (neuronal))
- cldn7b (claudin 7b)
- pi4kb (phosphatidylinositol 4-kinase, catalytic, beta)
- ttc39c (tetratricopeptide repeat domain 39C)
- daw1 (dynein assembly factor with WD repeats 1)
- msx3 (muscle segment homeobox 3)
- igf1rb (insulin like growth factor 1b receptor)
- slc44a4 (solute carrier family 44 member 4)
- nbl1 (NBL1, DAN family BMP antagonist)
- pdzd7b (PDZ domain containing 7b)
- odad4 (outer dynein arm docking complex subunit 4)
- abcb6a (ATP binding cassette subfamily B member 6 (LAN blood group) a)
- pks1 (polyketide synthase 1)
- fsta (follistatin a)
- chd7 (chromodomain helicase DNA binding protein 7)
- smo (smoothened, frizzled class receptor)
- hmx2 (H6 family homeobox 2)
- hmx3a (H6 family homeobox 3a)
- lrrc23 (leucine rich repeat containing 23)
- lrp5 (low density lipoprotein receptor-related protein 5)
- fgf8a (fibroblast growth factor 8a)
- pacsin1b (protein kinase C and casein kinase substrate in neurons 1b)
- tfap2a (transcription factor AP-2 alpha)
- ttc4 (tetratricopeptide repeat domain 4)
- igf1ra (insulin like growth factor 1a receptor)
- myo6a (myosin VIa)
- otogl (otogelin-like)
- ush1c (Usher syndrome 1C)
- slc12a2 (solute carrier family 12 member 2)
- dcdc2b (doublecortin domain containing 2B)
- otop1 (otopetrin 1)
- sox3 (SRY-box transcription factor 3)
- npc1 (Niemann-Pick disease, type C1)
- myo6b (myosin VIb)
- clrn2 (clarin 2)
- otog (otogelin)
- dlx4b (distal-less homeobox 4b)
- chrd (chordin)
- sharpin (SHANK-associated RH domain interacting protein)
- ttc36 (tetratricopeptide repeat domain 36)
- epcam (epithelial cell adhesion molecule)
- fgf3 (fibroblast growth factor 3)
- kcng4b (potassium voltage-gated channel modifier subfamily G member 4b)
- phf8 (PHD finger protein 8)
- crbn (cereblon)
- nfe2 (nuclear factor, erythroid 2)
- otx1 (orthodenticle homeobox 1)
- grxcr1a (glutaredoxin and cysteine rich domain containing 1 a)
- wwc1 (WW and C2 domain containing 1)
- ush1ga (Usher syndrome 1Ga (autosomal recessive))
- npc2.1 (NPC intracellular cholesterol transporter 2, tandem duplicate 1)
- shrprbck1r (sharpin and rbck1 related)
- cep290 (centrosomal protein 290)
- smad5 (SMAD family member 5)
- lmo4la (LIM domain only 4-like a)

GO term: ear morphogenesis
The process in which the anatomical structures of the ear are generated and organized. The ear is the sense organ in vertebrates that is specialized for the detection of sound, and the maintenance of balance. Includes the outer ear and middle ear, which collect and transmit sound waves; and the inner ear, which contains the organs of balance and (except in fish) hearing. Also includes the pinna, the visible part of the outer ear, present in some mammals.
Identifier: GO:0042471
Synonyms: hearing organ morphogenesis
Parent terms: is a embryonic organ morphogenesis; is a sensory organ morphogenesis; part of ear development
Child terms with annotated genes: inner ear morphogenesis (74)
